# tgfb

Organism: Homo sapiens
Source: Harmonizome dataset GeneRIF Biological Term Annotations
Set type: biological term
Association: gene-biological term associations from literature-supported statements describing functions of genes
Measurement: association by literature curation

Genes (28):
- ADAM12 (ADAM metallopeptidase domain 12)
- ALDH1A1 (aldehyde dehydrogenase 1 family member A1)
- CALR (calreticulin)
- CCN2 (cellular communication network factor 2)
- CD44 (CD44 molecule (IN blood group))
- GDF15 (growth differentiation factor 15)
- GLI1 (GLI family zinc finger 1)
- GLI2 (GLI family zinc finger 2)
- GREM1 (gremlin 1, DAN family BMP antagonist)
- IL10 (interleukin 10)
- IL17A (interleukin 17A)
- L1CAM (L1 cell adhesion molecule)
- MED12 (mediator complex subunit 12)
- MIR135B (microRNA 135b)
- MIR365A (microRNA 365a)
- NKX2-1 (NK2 homeobox 1)
- NODAL (nodal growth differentiation factor)
- PAX6 (paired box 6)
- PDGFA (platelet derived growth factor subunit A)
- PDGFB (platelet derived growth factor subunit B)
- PPARG (peroxisome proliferator activated receptor gamma)
- PTGS2 (prostaglandin-endoperoxide synthase 2)
- RABGEF1 (RAB guanine nucleotide exchange factor 1)
- SMAD4 (SMAD family member 4)
- TGFB1 (transforming growth factor beta 1)
- TGFBR1 (transforming growth factor beta receptor 1)
- TGFBR2 (transforming growth factor beta receptor 2)
- TNF (tumor necrosis factor)
